Gene list: decreased gamma-delta t cell number
Species: Mus musculus (genes given as human orthologs)
Database: Harmonizome dataset MPO Gene-Phenotype Associations
Description: reduced number of immature or mature T cells expressing an gamma-delta T cell receptor complex (Mammalian Phenotype Ontology, MP_0008347)
Link: http://www.informatics.jax.org/searches/Phat.cgi?id=MP:0008347
Set type: phenotype
Association: gene-phenotype associations from phenotyping studies of knockout mice
Measurement: association by various assays depending on phenotype

Genes (30):
RNF168, JAG2, IL23A, IKZF1, CCR9, CARD11, CCL25, PRKDC, RAG1, PTPRC, ABCB1, IL7R, FYN, LCK, CCR10, IL2RG, CD247, IL17A, DNTT, NCKAP1L, IL17F, LAT, IL15, IL36R, IL15RA,
SOX13, DCBLD2, NFKB2, NLK, GATA3
